# small mandible

Organism: Mus musculus (genes given as human orthologs)
Source: Harmonizome dataset MPO Gene-Phenotype Associations
Set type: phenotype
Association: gene-phenotype associations from phenotyping studies of knockout mice
Measurement: association by various assays depending on phenotype

Developmental hypoplasia of the mandible. (Human Phenotype Ontology, HP_0000347)

Genes (86):
- SLC39A13 (solute carrier family 39 member 13)
- SMAD2 (SMAD family member 2)
- FUZ (fuzzy planar cell polarity protein)
- IFT27 (intraflagellar transport 27)
- TCOF1 (treacle ribosome biogenesis factor 1)
- SOSTDC1 (sclerostin domain containing 1)
- GJA1 (gap junction protein alpha 1)
- TFAP2A (transcription factor AP-2 alpha)
- MNT (MAX network transcriptional repressor)
- SKI (SKI proto-oncogene)
- PTH1R (parathyroid hormone 1 receptor)
- FOXC2 (forkhead box C2)
- PHEX (phosphate regulating endopeptidase X-linked)
- DLG1 (discs large MAGUK scaffold protein 1)
- CCN2 (cellular communication network factor 2)
- SOX9 (SRY-box transcription factor 9)
- MKS1 (MKS transition zone complex subunit 1)
- MSX1 (msh homeobox 1)
- ZIC5 (Zic family zinc finger 5)
- GLI2 (GLI family zinc finger 2)
- WNT5A (Wnt family member 5A)
- WDR19 (WD repeat domain 19)
- FOXC1 (forkhead box C1)
- XYLT1 (xylosyltransferase 1)
- SC5D (sterol-C5-desaturase)
- RSPO2 (R-spondin 2)
- ECE1 (endothelin converting enzyme 1)
- FGFRL1 (fibroblast growth factor receptor like 1)
- CASK (calcium/calmodulin dependent serine protein kinase)
- CHRD (chordin)
- EGFR (epidermal growth factor receptor)
- PDPK1 (3-phosphoinositide dependent protein kinase 1)
- FGFR1 (fibroblast growth factor receptor 1)
- IRF6 (interferon regulatory factor 6)
- EDNRA (endothelin receptor type A)
- VEGFA (vascular endothelial growth factor A)
- TRPS1 (transcriptional repressor GATA binding 1)
- PDS5B (PDS5 cohesin associated factor B)
- SIX1 (SIX homeobox 1)
- HSPG2 (heparan sulfate proteoglycan 2)
- CHST11 (carbohydrate sulfotransferase 11)
- PAPPA2 (pappalysin 2)
- TGFB2 (transforming growth factor beta 2)
- ALX1 (ALX homeobox 1)
- HOXA3 (homeobox A3)
- ASXL1 (ASXL transcriptional regulator 1)
- DLX6 (distal-less homeobox 6)
- MMP14 (matrix metallopeptidase 14)
- GSC (goosecoid homeobox)
- IHH (Indian hedgehog signaling molecule)
- DLX5 (distal-less homeobox 5)
- TP63 (tumor protein p63)
- RPGRIP1L (RPGRIP1 like)
- COL2A1 (collagen type II alpha 1 chain)
- CACNA1S (calcium voltage-gated channel subunit alpha1 S)
- PTHLH (parathyroid hormone like hormone)
- NABP2 (nucleic acid binding protein 2)
- BRD4 (bromodomain containing 4)
- PRRX1 (paired related homeobox 1)
- CHUK (component of inhibitor of nuclear factor kappa B kinase complex)
- PGAP1 (post-GPI attachment to proteins inositol deacylase 1)
- PAX9 (paired box 9)
- EYA1 (EYA transcriptional coactivator and phosphatase 1)
- ACVR2A (activin A receptor type 2A)
- SATB2 (SATB homeobox 2)
- COL11A1 (collagen type XI alpha 1 chain)
- EDN1 (endothelin 1)
- TBX1 (T-box transcription factor 1)
- TMEM67 (transmembrane protein 67)
- ROR2 (ROR family WNT receptor 2)
- CNBP (CCHC-type zinc finger nucleic acid binding protein)
- SH3PXD2B (SH3 and PX domains 2B)
- RYK (receptor like tyrosine kinase)
- GPC3 (glypican 3)
- PRDM16 (PR/SET domain 16)
- RFNG (RFNG O-fucosylpeptide 3-beta-N-acetylglucosaminyltransferase)
- ZEB1 (zinc finger E-box binding homeobox 1)
- LMNA (lamin A/C)
- PITX1 (paired like homeodomain 1)
- BAZ1B (bromodomain adjacent to zinc finger domain 1B)
- MMP2 (matrix metallopeptidase 2)
- HAND2 (heart and neural crest derivatives expressed 2)
- NFIC (nuclear factor I C)
- LTBP1 (latent transforming growth factor beta binding protein 1)
- BMP5 (bone morphogenetic protein 5)
- OTX2 (orthodenticle homeobox 2)

Link: http://www.informatics.jax.org/searches/Phat.cgi?id=MP:0004592
